TG(24:1(15Z)/14:1(9Z)/20:5(5Z,8Z,11Z,14Z,17Z))
Homo sapiens, Harmonizome dataset HMDB Metabolites of Enzymes

Link: http://www.hmdb.ca/metabolites/HMDB52041
Set type: metabolite
Association: protein-metabolite associations by manual literature curation
Measurement: association by literature curation

Genes (34):
- APOA1 (apolipoprotein A1)
- APOA4 (apolipoprotein A4)
- APOA5 (apolipoprotein A5)
- APOB (apolipoprotein B)
- APOC3 (apolipoprotein C3)
- APOE (apolipoprotein E)
- CD36 (CD36 molecule (CD36 blood group))
- CEL (carboxyl ester lipase)
- CES1 (carboxylesterase 1)
- CETP (cholesteryl ester transfer protein)
- CPT1A (carnitine palmitoyltransferase 1A)
- CPT1B (carnitine palmitoyltransferase 1B)
- CPT2 (carnitine palmitoyltransferase 2)
- DGAT1 (diacylglycerol O-acyltransferase 1)
- DGAT2 (diacylglycerol O-acyltransferase 2)
- LIPA (lipase A, lysosomal acid type)
- LIPC (lipase C, hepatic type)
- LIPE (lipase E, hormone sensitive type)
- LIPF (lipase F, gastric type)
- LIPG (lipase G, endothelial type)
- LPL (lipoprotein lipase)
- MGLL (monoglyceride lipase)
- MOGAT1 (monoacylglycerol O-acyltransferase 1)
- MOGAT2 (monoacylglycerol O-acyltransferase 2)
- MOGAT3 (monoacylglycerol O-acyltransferase 3)
- MTTP (microsomal triglyceride transfer protein)
- P4HB (prolyl 4-hydroxylase subunit beta)
- PLB1 (phospholipase B1)
- PNLIP (pancreatic lipase)
- PNLIPRP1 (pancreatic lipase related protein 1)
- PNLIPRP2 (pancreatic lipase related protein 2 (gene/pseudogene))
- PNPLA3 (patatin like domain 3, 1-acylglycerol-3-phosphate O-acyltransferase)
- PNPLA4 (patatin like domain 4, phospholipase and triacylglycerol lipase)
- SLC27A1 (solute carrier family 27 member 1)
